# Chronic Urticaria

Organism: Homo sapiens
Source: Harmonizome dataset DisGeNET Gene-Disease Associations
Set type: disease
Association: gene-disease associations curated from genetic association studies
Measurement: genetic association by data aggregation from genome-wide association and other genetic association studies

Genes (36):
IL1B, CRP, SIGLEC8, IL1A, SERPING1, PTPN22, CRISPLD2, CTLA4, TPT1, PTGER4, HNMT, PDCD1, SYK, VDR, TFIP11, TPO, HDC, PRL, BTK, CRH, FCER1A, TGFB1, GC, LINC02210-CRHR1, CCR2,
NTSR1, MRGPRX2, VIP, CD63, TAC1, PTGDR2, NTS, CCR5, CRHR1, ACE, HLA-DRB1

Link: https://www.disgenet.org/browser/0/1/0/C0263338
